# ZN2+

Organism: Homo sapiens
Source: DGIdb

Targets (22):
- ADRB2 (adrenoceptor beta 2): modulator; GuideToPharmacology
- ASIC1 (acid sensing ion channel subunit 1): blocker; GuideToPharmacology
- ASIC3 (acid sensing ion channel subunit 3): blocker; GuideToPharmacology
- CLCN1 (chloride voltage-gated channel 1): blocker; GuideToPharmacology
- CLCN2 (chloride voltage-gated channel 2): blocker; GuideToPharmacology
- CLCN4 (Cl-/H+ antiporter 4): blocker; GuideToPharmacology
- GABRA1 (gamma-aminobutyric acid type A receptor subunit alpha1): modulator; GuideToPharmacology
- GABRA2 (gamma-aminobutyric acid type A receptor subunit alpha2): modulator; GuideToPharmacology
- GABRA3 (gamma-aminobutyric acid type A receptor subunit alpha3): modulator; GuideToPharmacology
- GABRA4 (gamma-aminobutyric acid type A receptor subunit alpha4): modulator; GuideToPharmacology
- GABRA5 (gamma-aminobutyric acid type A receptor subunit alpha5): modulator; GuideToPharmacology
- GABRA6 (gamma-aminobutyric acid type A receptor subunit alpha6): modulator; GuideToPharmacology
- GLRA1 (glycine receptor alpha 1): modulator; GuideToPharmacology
- GLRA2 (glycine receptor alpha 2): modulator; GuideToPharmacology
- GLRA3 (glycine receptor alpha 3): modulator; GuideToPharmacology
- GLRB (glycine receptor beta): modulator; GuideToPharmacology
- GPR39 (G protein-coupled receptor 39): agonist; GuideToPharmacology
- HVCN1 (hydrogen voltage gated channel 1): blocker; GuideToPharmacology
- KCNJ4 (potassium inwardly rectifying channel subfamily J member 4): blocker; GuideToPharmacology
- TRPM1 (transient receptor potential cation channel subfamily M member 1): blocker; GuideToPharmacology
- TRPM2 (transient receptor potential cation channel subfamily M member 2): blocker; GuideToPharmacology
- ZACN (zinc activated ion channel): agonist; GuideToPharmacology
